Organism: Homo sapiens
Source: Harmonizome dataset Pathway Commons Protein-Protein Interactions
Set type: interacting protein
Association: protein-protein associations from low-throughput or high-throughput protein-protein interaction data
Measurement: association by data aggregation

Genes (6):
SRM, SMAD4, POLD2, MYC, MAX, NRF1

Gene set: SOX12
SRY (sex determining region Y)-box 12. Members of the SOX family of transcription factors are characterized by the presence of a DNA-binding high mobility group (HMG) domain, homologous to the HMG box of sex-determining region Y (SRY). Forming a subgroup of the HMG domain superfamily, SOX proteins have been implicated in cell fate decisions in a diverse range of developmental processes. SOX transcription factors have diverse tissue-specific expression patterns during early development and have been proposed to act as target-specific transcription factors and/or as chromatin structure regulatory elements. The protein encoded by this gene was identified as a SOX family member based on conserved domains, and its expression in various tissues suggests a role in both differentiation and maintenance of several cell types. [provided by RefSeq, Jan 2013] (NCBI Entrez Gene Database, 6666)
Link: http://www.ncbi.nlm.nih.gov/gene/6666
